# response to purine-containing compound

Organism: Canis lupus familiaris
Source: Gene Ontology annotations
Aspect: biological process
Evidence codes: IEA electronic annotation

Any process that results in a change in state or activity of a cell or an organism (in terms of movement, secretion, enzyme production, gene expression, etc.) as a result of a purine-containing compound stimulus.

Genes annotated directly: involved in, IEA (5):
ADA ADORA1 ADORA2A ATF1 TRPM2

Further genes annotated to more specific terms (54):
- AANAT (aralkylamine N-acetyltransferase)
- ABCC9 (ATP binding cassette subfamily C member 9)
- AHR (aryl hydrocarbon receptor)
- AKAP6 (A-kinase anchoring protein 6)
- AQP1 (aquaporin 1)
- AQP8 (aquaporin 8)
- AQP9 (aquaporin 9)
- CASQ2 (calsequestrin 2)
- CFTR (CF transmembrane conductance regulator)
- CITED1 (Cbp/p300 interacting transactivator with Glu/Asp rich carboxy-terminal domain 1)
- CRHBP (corticotropin releasing hormone binding protein)
- CRTC1 (CREB regulated transcription coactivator 1)
- CRTC2 (CREB regulated transcription coactivator 2)
- CRTC3 (CREB regulated transcription coactivator 3)
- DGKQ (diacylglycerol kinase theta)
- DMTN (dematin actin binding protein)
- DUOX1 (dual oxidase 1)
- FBN1 (fibrillin 1)
- HCN1 (hyperpolarization activated cyclic nucleotide gated potassium channel 1)
- HCN2 (hyperpolarization activated cyclic nucleotide gated potassium and sodium channel 2)
- HCN3 (hyperpolarization activated cyclic nucleotide gated potassium channel 3)
- HCN4 (hyperpolarization activated cyclic nucleotide gated potassium channel 4)
- INPP5K (inositol polyphosphate-5-phosphatase K)
- ITPR2 (inositol 1,4,5-trisphosphate receptor type 2)
- KCNJ11 (potassium inwardly rectifying channel subfamily J member 11)
- KCNQ1 (potassium voltage-gated channel subfamily Q member 1)
- LOC119864477 (CREB-regulated transcription coactivator 3-like)
- NPR2 (natriuretic peptide receptor 2)
- NT5E (5'-nucleotidase ecto)
- P2RX1 (purinergic receptor P2X 1)
- P2RX2 (purinergic receptor P2X 2)
- P2RX3 (purinergic receptor P2X 3)
- P2RX4 (purinergic receptor P2X 4)
- P2RX5 (purinergic receptor P2X 5)
- P2RX6 (purinergic receptor P2X 6)
- P2RX7 (purinergic receptor P2X 7)
- P2RY1 (purinergic receptor P2Y1)
- P2RY11 (purinergic receptor P2Y11)
- P2RY12 (purinergic receptor P2Y12)
- P2RY6 (pyrimidinergic receptor P2Y6)
- PDE2A (phosphodiesterase 2A)
- PDE3A (phosphodiesterase 3A)
- PER1 (period circadian regulator 1)
- PKD2 (polycystin 2, transient receptor potential cation channel)
- RAP1A (RAP1A, member of RAS oncogene family)
- RAPGEF2 (Rap guanine nucleotide exchange factor 2)
- RAPGEF3 (Rap guanine nucleotide exchange factor 3)
- RYR1 (ryanodine receptor 1)
- RYR2 (ryanodine receptor 2)
- SLC5A5 (solute carrier family 5 member 5)
- TRPV1 (transient receptor potential cation channel subfamily V member 1)
- VGF (VGF nerve growth factor inducible)
- WT1 (WT1 transcription factor)
- ZFP36L1 (ZFP36 ring finger protein like 1)

Identifier: GO:0014074
Parent terms: is a response to nitrogen compound
Child terms with annotated genes: response to caffeine (3); response to ATP (14); response to cAMP (33); response to cGMP (6); cellular response to purine-containing compound (5)
